GO term: plasmacytoid dendritic cell differentiation
Species: Rattus norvegicus
Database: Gene Ontology annotations
Description: The process in which a relatively unspecialized hemopoietic precursor cell acquires the specialized features of a plasmacytoid dendritic cell.
Identifier: GO:0002273
Parent terms: is a plasmacytoid dendritic cell activation; is a dendritic cell differentiation
Aspect: biological process
Evidence codes: IEA electronic annotation; ISO sequence orthology

Genes annotated directly (2):
- Irf8 (interferon regulatory factor 8): involved in, IEA; ISO
- Slamf9 (SLAM family member 9): acts upstream of or within, ISO
